# abnormal enamel mineralization

Organism: Mus musculus
Source: Mouse Genome Informatics, Mammalian Phenotype annotations of single-gene genotypes

anomaly in the process by which calcium salts, mainly carbonated hydroxyapatite, are deposited into the dental enamel

Genes whose perturbation gives this phenotype (13):
- Adgrf2 (adhesion G protein-coupled receptor F2): Adgrf2<em1Iwto>/Adgrf2<em1Iwto> PMID:36929047
- Amelx (amelogenin, X-linked): Amelx<Rgsc888>/Amelx<+> PMID:20067920; Amelx<Rgsc888>/Y PMID:20067920
- Amtn (amelotin): Amtn<tm1Tigm>/Amtn<tm1Tigm> PMID:25715379
- Cnnm4 (cyclin M4): Cnnm4<tm1a(EUCOMM)Wtsi>/Cnnm4<tm1a(EUCOMM)Wtsi> PMID:24339795
- Enam (enamelin): Enam<tm1.1Jcch>/Enam<tm1.1Jcch> PMID:18252720; Enam<tm1.1Jcch>/Enam<+> PMID:18252720
- Mast4 (microtubule associated serine/threonine kinase family member 4): Mast4<em1Sjkm>/Mast4<em1Sjkm> PMID:38945953
- Nectin1 (nectin cell adhesion molecule 1): Nectin1<tm1Mjd>/Nectin1<tm1Mjd> PMID:18703497
- Odaph (odontogenesis associated phosphoprotein): Odaph<tm1Cya>/Odaph<tm1Cya> PMID:33772937
- Relt (RELT tumor necrosis factor receptor): Relt<em1Jpsi>/Relt<em1Jpsi> PMID:30506946
- Rogdi (rogdi homolog): Rogdi<tm1.2Ics>/Rogdi<tm1.2Ics> PMID:38172607
- Slc24a4 (solute carrier family 24 (sodium/potassium/calcium exchanger), member 4): Slc24a4<tm1.1Hazh>/Slc24a4<tm1.1Hazh> PMID:23375655
- Tnn (tenascin N): Tnn<tm1b(KOMP)Wtsi>/Tnn<tm1b(KOMP)Wtsi> PMID:33552067
- Wdr72 (WD repeat domain 72): Wdr72<tm1a(KOMP)Wtsi>/Wdr72<tm1a(KOMP)Wtsi> PMID:25008349

Identifier: MP:0030450
Synonyms: abnormal enamel calcification; enamel mineralization defects
Parent terms: is a abnormal tooth mineralization; is a abnormal enamel development
